PAGE3 (Homo sapiens): relations recorded in curated interaction databases

PAGE3 interacts with EGFR (BioGRID) [PMID 28065597]; FAM9B (IntAct/BioGRID) [PMID 25416956]; MEOX1 (IntAct/BioGRID) [PMID 25416956]; SGTA (IntAct/BioGRID) [PMID 32296183]; SGTB (IntAct/BioGRID) [PMID 32296183].